Organism: Homo sapiens
Source: singleCellBase
Tissue: Heart

Markers, PMID 31835037 (39):
- ASPN (asporin)
- BAMBI (BMP and activin membrane bound inhibitor)
- BEX1 (brain expressed X-linked 1)
- C7 (complement C7)
- CCN3 (cellular communication network factor 3)
- CCND1 (cyclin D1)
- CENPW (centromere protein W)
- CLU (clusterin)
- COL9A2 (collagen type IX alpha 2 chain)
- COL9A3 (collagen type IX alpha 3 chain)
- CTSK (cathepsin K)
- FMOD (fibromodulin)
- GPC3 (glypican 3)
- HAPLN1 (hyaluronan and proteoglycan link protein 1)
- ID2 (inhibitor of DNA binding 2)
- IGF1 (insulin like growth factor 1)
- IGFBP3 (insulin like growth factor binding protein 3)
- INHBA (inhibin subunit beta A)
- LGALS1 (galectin 1)
- LIMCH1 (LIM and calponin homology domains 1)
- LMCD1 (LIM and cysteine rich domains 1)
- MEIS2 (Meis homeobox 2)
- MFAP4 (microfibril associated protein 4)
- MGP (matrix Gla protein)
- PCOLCE (procollagen C-endopeptidase enhancer)
- PDLIM3 (PDZ and LIM domain 3)
- PENK (proenkephalin)
- PRRX1 (paired related homeobox 1)
- PTN (pleiotrophin)
- RASL11B (RAS like family 11 member B)
- RGS5 (regulator of G protein signaling 5)
- RSPO3 (R-spondin 3)
- SFRP1 (secreted frizzled related protein 1)
- SLN (sarcolipin)
- SOX4 (SRY-box transcription factor 4)
- SRPX (sushi repeat containing protein X-linked)
- TAGLN (transgelin)
- TGFBI (transforming growth factor beta induced)
- VCAN (versican)

Markers, PMID 31835037 (36):
MEF2C, CCDC102B, PDGFRB, COL6A3, UACA, CYGB, COL4A1, CCDC3, BGN, ITGA1, COX4I2, THBS4, APOE, IGFBP7, PLA2G5, THY1, FOXS1, LHFPL6, KCNJ8, RGS5, TPM2, COL4A2, ARHGDIB, SEPTIN7, NOTCH3,
HES4, TAGLN, CALD1, ACTA2, SPARC, COXFA4L2, SEPTIN11, TIMP1, PLAC, SEPTIN4, TPM4

Markers, PMID 31835037 (37):
APOE, C7, CCDC102B, CCN2, CCND1, COL1A1, COL1A2, COL6A1, COL6A2, COL6A3, COL9A1, DCN, EBF2, ECM1, GPM6B, IGFBP7, IL32, LAMC1, LGALS1, LOXL2, LUM, MMP2, PCDH18, PCOLCE, PEG10,
PTN, RGS5, SCN7A, SEPTIN11, SERPINE2, SPON2, SPRY1, TCF21, TGFBI, TIMP1, TRIL, VIM

Markers, PMID 31835037 (39):
ACTA2 ACTG2 AGT AKAP12 CPE CRABP2 CSRP2 CXCL12 EDNRA EFNA5 EGR1 ELN FBLN1 FBLN5 FLRT2 FOS FOSB GPC3 GPC6 IGF1 IGFBP7 JUN JUNB LRRC17 MDK
NTRK2 OGN OSR1 PFN2 PLAT PLK2 PRSS35 RBP1 SFRP1 SFRP2 SPARCL1 SULT1E1 TAGLN TUBB

Cell type: Fibroblasts-like cells, Heart
Subtypes: Fibroblasts-like (related to cardiac skeleton connective tissue); Fibroblasts-like (related to larger vascular development); Fibroblasts-like (related to smaller vascular development)
Papers: A Spatiotemporal Organ-Wide Gene Expression and Cell Atlas of the Developing Human Heart
